Organism: Macaca mulatta
Source: Gene Ontology annotations
Aspect: cellular component
Evidence codes: IBA biological aspect of ancestor

Genes annotated directly (2):
- KMT2E (lysine methyltransferase 2E (inactive)): part of, IBA
- SETD5 (SET domain containing 5): part of, IBA

GO term: Set3 complex
A histone deacetylase complex that is involved in transcriptional regulation. In S. cerevisiae, this complex consists of Set3p, Snt1p, Hos4p, Sif2p, Cpr1p, Hos2p, and Hst1p.
Identifier: GO:0034967
Synonyms: HDAC3 complex; SET3C
Parent terms: is a histone deacetylase complex; part of nuclear chromosome; part of chromatin
